# guard cell differentiation

Organism: Arabidopsis thaliana
Source: Gene Ontology annotations
Aspect: biological process
Evidence codes: IBA biological aspect of ancestor; IEA electronic annotation; IGI genetic interaction; IMP mutant phenotype; ISS sequence or structural similarity

The process in which a guard mother cell acquires the specialized features of a guard cell.

Genes annotated directly (8):
- MYB88 (myb domain protein 88): acts upstream of or within, IGI with FLP PMID:16155180 | involved in, IGI with FLP PMID:16155180; IEA
- CLL2 (EPIDERMAL PATTERNING FACTOR-like protein): involved in, IMP PMID:19435754; IBA
- AT1G71866 (EPIDERMAL PATTERNING FACTOR-like protein): involved in, ISS; IBA
- EPF2 (Putative membrane lipoprotein): acts upstream of or within, IMP PMID:19398336 | involved in, IBA
- FMA (basic helix-loop-helix (bHLH) DNA-binding superfamily protein): acts upstream of or within, IMP PMID:17088607 | involved in, IMP PMID:24654956; IEA
- FLP (Duplicated homeodomain-like superfamily protein): acts upstream of or within, IGI with MYB88 PMID:16155180 | involved in, IGI with MYB88 PMID:16155180; IEA
- AT5G65590 (Dof-type zinc finger DNA-binding family protein): acts upstream of or within, IMP PMID:23453954
- CLL1 (allergen-like protein): involved in, IMP PMID:19435754; IBA

Genes annotated directly: involved in, ISS (6):
CHAL, STOMAGEN, AT5G10310, AT3G13898, AT1G80133, AT4G37810

Genes annotated directly: involved in, IEA (7):
AT2G46810, AT3G61950, AT4G01460, MUTE, MYB100, MYB22, SPCH

Shown not to apply (1):
- SCD1 (stomatal cytokinesis defective / SCD1 protein (SCD1)): involved in, IMP PMID:12874123

Further genes annotated to more specific terms (4):
- GAUT11 (galacturonosyltransferase 11)
- GAUT10 (galacturonosyltransferase 10)
- AT1G27695 (glycine-rich protein)
- RBR1 (retinoblastoma-related 1)

Identifier: GO:0010052
Parent terms: is a plant epidermal cell differentiation; part of stomatal complex morphogenesis
Child terms with annotated genes: guard cell fate commitment (2); guard cell development (3)
